Organism: Macaca mulatta
Source: Gene Ontology annotations
Aspect: molecular function
Evidence codes: IEA electronic annotation

Genes annotated directly (1):
- PYCARD (PYD and CARD domain containing): enables, IEA

GO term: myosin I binding
Binding to a class I myosin; myosin I heavy chains are single-headed, possess tails of various lengths, and do not self-associate into bipolar filaments.
Identifier: GO:0017024
Parent terms: is a myosin binding
